Organism: Homo sapiens
Source: Harmonizome dataset COSMIC Cell Line Gene CNV Profiles
Set type: cell line
Association: gene-cell line associations by copy number variation of gene across cell lines
Measurement: copy number variation by microarray

High copy number (427):
BPIFB6, BPIFB3, BPIFA2, MAPRE1, BPIFA4P, DNMT3B, BPIFB4, SUN5, ZNF438, BPIFA1, BPIFA3, BPIFB2, OR2L5, OR2L2, COX20, HNRNPU, OR2G6, LYPD8, OR2M1P, OR2M2, OR2T3, BPIFB1, OR2AK2, OR2L3, SH3BP5L,
OR2T27, OR2M7, OR2M3, COMMD7, OR2M4, OR2T33, OR2T12, OR2T6, OR2T4, OR2T5, OR2T2, OR2T1, OR14I1, OR2L8, MIR3124, OR2L1P, OR14C36, DRC8, LOC255654, OR2G2, OR2W5, OR2G3, OR14A16, TRIM58, OR2B11,
CNST, MIR3916, TFB2M, OR2W3, MTPAP, ACTR5, MAP3K8, ZNF695, LOC149950, NLRP3, LYZL2, DHX35, ZNF670, SLC32A1, OR11L1, GCSAML, SCCPDH, GCSAML-AS1, C20orf203, OR2L13, CDK5RAP1, OR6F1, OR1C1, OR2C3, ZNF124,
ZNF496, PPP1R16B, OR13G1, OR2T8, ZNF669, LINC02897, ZNF670-ZNF695, VN1R5, SACK1D, LOC339568, SNTA1, JCAD, DSN1, AHCTF1, CHMP4B, TLDC2, PTCHD3P1, WAC-AS1, TGIF2, WAC, XKR7, LYZL1, RBL1, SAMHD1, SLA2,
NECAB3, BAMBI, ARHGAP40, MTCL2, ASXL1, TGIF2-RAB5IF, ODAD2, MYL9, LINC00837, C20orf144, TTLL9, MIR5586, MKX, KIF3B, MROH8, CCM2L, VSTM2L, RAB5IF, PDRG1, NDRG3, MPP7, ACTL10, E2F1, ADIG, TTI1,
GHRH, RBM12, CBFA2T2, TSPYL3, CTNNBL1, MANBAL, PLAGL2, SPAG4, HIPK1, RPRD1B, POFUT1, AP4B1-AS1, DUSP15, CPNE1, ZNF341, ERGIC3, RPN2, TGM2, ROMO1, FER1L4, DCLRE1B, TM9SF4, OLFML3, MYLK2, HCK,
PTPN22, PXMP4, BCL2L15, NFS1, LOC100287792, RSBN1, FOXS1, AP4B1, DLGAP4, KIAA1755, RALGAPB, BPI, RBM39, SNHG17, EPB41L1, EIF2S2, SRC, LBP, NORAD, SNHG11, AAR2, LINC00489, SNORA71C, MIR4755, SNORA71A,
ASIP, SNORA71D, SNORA71B, RALY, GDF5, CEP250, PROCR, C20orf173, CNBD2, SACK1C, SCAND1, EIF6, PHF20, GDF5-AS1, MMP24, TPX2, MMP24OS, MIR499A, NNAT, AHCY, MIR499B, BLCAP, TRPC4AP, EDEM2, ID1,
DEFB121, HM13, GSS, MIR3193, DEFB124, BCL2L1, REM1, MYH7B, LINC00028, DEFB116, COX4I2, DEFB119, ACSS2, DEFB118, HM13-AS1, DEFB115, DEFB123, DEFB122, GGT7, MAP1LC3A, TP53INP2, HMGB3P1, NCOA6, MIR644A, DYNLRB1,
PIGU, ITCH, SNORD56, OR2T10, OR2T11, HEPHL1, MED17, VSTM5, IZUMO1R, PANX1, LINC00670, OR2T34, MTMR2, ANKRD49, FUT4, MRE11, SNORA8, TAF1D, CEP295, PIWIL4, MIR1304, FAM76B, BKGD, SNORA18, SCARNA9,
AMOTL1, CEP57, GPR83, KRT16P1, HS3ST3A1, LOC441601, ARHGAP44, MYOCD, ELAC2, SRSF8, DRD2, AASDHPPT, IL18, COX10-DT, KBTBD3, EVPLL, MIR4301, OR2T29, TTC12, JRKL, CASP4, TEX12, MIR1260B, SMCR8, PTS,
CCDC82, SHMT1, HS3ST3B1, PGBD2, NCAM1, OR2M5, CDRT15, TOP3A, MGC12916, OR2T35, BCO2, SESN3, JRKL-AS1, KDM4E, ZNF672, ENDOD1, KDM4D, ANKK1, CWC15, CDRT15P1, ZNF692, COX10, GRAPL, KIF26B, GRAP,
SACK1G, SMYD3, SLC5A10, ARHGAP20, MSANTD4, TBC1D28, SDHD, LOC643733, FDXACB1, MAML2, TRIM16L, FOXO3B, OR4C12, LOC440040, TIMM8B, OR4C13, CASP12, FDX1, ZNF286B, CASP5, CARD17P, ACAT1, CARD18, POU2AF1, CUL5,
MIR938, MIR604, LOC100132078, PRPSAP2, GUCY1A2, BTG4, FBXW10, SLC35F2, HSPB2-C11orf52, TVP23B, GRIA4, SLN, CWF19L2, MIR4731, PPP2R1B, ELMOD1, NKAPD1, POU2AF2, CASP1, CFAP68, LAYN, MIR34C, RAB39A, DLAT, LOC643923,
DIXDC1, MIR34B, CRYAB, PIH1D2, ALG9, ALKBH8, HOATZ, CDRT7, CARD16, HSPB2, NPAT, SVIL, ATM, C11orf65, ZC3H12C, EXPH5, PMP22, SIK2, C11orf87, MIR4693, TEKT3, POGLUT3, MIR4491, RDX, CCDC144CP,
EPN2-AS1, CDRT15L2, ALDH3A1, LGALS9B, KRT16P3, EPN2-IT1, SLC47A2, DDX10, DDI1, SPECC1, ULK2, LOC100287072, EPN2, AKAP10, RNF112, MFAP4, MAPK7, MIR1180, B9D1, SNORA59A, SLC47A1, PDGFD, ALDH3A2, SNORD5, CNTN5,
ARHGAP42, MIR3920, LOC101054525, PGR, TRPC6, DCUN1D5, MMP3, MMP8, WTAPP1, MMP1, MMP12, ANGPTL5, MMP10, DYNC2H1, MMP13, MMP27, CEP126, YAP1, BIRC3, BIRC2, MMP20, CFAP300, TMEM123, MMP7, SYT10,
SNORA40, SNORD112

Low copy number (89):
REEP5, GOLGA8A, BAGE, BAGE3, ATP7A, COX7B, PGAM4, FGF16, LOC286083, MAGT1, KBTBD11, DLGAP2, MIR596, ARHGEF10, MYOM2, CLN8, ATRX, ERICH1, MIR1233-2, LRRC37A4P, GOLGA8B, LOC100506990, FAM86B1, LOC729732, LINC02905,
DEFB130A, FAM86B2, GATA4, NEIL2, ZNF705D, DEFB136, DEFB135, LOC392196, DEFB134, IKBKB, LOC340357, TRMT9B, CTSB, FAM66D, FAM90A25P, LINC00681, FAM90A2P, LONRF1, FDFT1, MIR3926-2, MIR3926-1, DLC1, C8orf48, NEGR1-IT1, DEFB109A,
FBXO25, SGCZ, OR4F21, TDRP, RPL23AP53, ZNF596, CSMD1, LRRC37A3, SNORD27, WNK3, PHF8, FAM120C, USP17L2, USP17L7, TPTE, FAM47C, ARL17A, ZNF705A, FAM66A, DEFB4A, FAM90A10, FAM90A7, DEFB107B, SPAG11A, DEFB107A,
LOC649352, DEFB105A, ZNF705B, LOC100506422, DEFB106A, SPAG11B, DEFB4B, DEFB104B, TUSC1, DEFB103A, IZUMO3, CFHR3, CFHR1, ELAVL2

Gene set: SW1271
disease: carcinoma; small cell lung cancer (Cell Line Ontology, CLO_0009184)
